GO term: negative regulation of mitochondrial RNA catabolic process
Species: Drosophila melanogaster
Database: Gene Ontology annotations
Description: Any process that stops, prevents, or reduces the frequency, rate or extent of the chemical reactions and pathways involving catabolism in the mitochondrion of RNA transcribed from the mitochondrial genome.
Identifier: GO:0000961
Parent terms: is a regulation of mitochondrial RNA catabolic process; is a negative regulation of RNA catabolic process
Regulates: negatively regulates mitochondrial RNA catabolic process
Child terms with annotated genes: negative regulation of mitochondrial mRNA catabolic process (2)
Aspect: biological process
Evidence codes: IEA electronic annotation

Genes annotated directly (1):
- bsf (bicoid stability factor): involved in, IEA

Further genes annotated to more specific terms (1):
SLIRP1
